Organism: Homo sapiens
Source: Harmonizome dataset PFOCR Pathway Figure Associations 2023
Set type: pathway

Genes (18):
ATF2, BCL10, CD28, CD4, CDC42, CSK, CTLA4, ELK1, FYN, GRB2, IK, ITK, LAT, LCK, MALT1, RAF1, SRF, ZAP70

Gene set: PMC3091668__F5
Putative TCR signal pathway (Pathway Figure Optical Character Recognition, )
Study: PMC3091668
Link: https://pfocr.wikipathways.org/figures/PMC3091668__F5.html
